Organism: Homo sapiens
Source: Rat Genome Database disease ontology annotations
Evidence codes: EXP inferred from experiment

Genes annotated directly (10):
- ANKH (ANKH inorganic pyrophosphate transport regulator): EXP from CTD PMID:18027777
- FGFR2 (fibroblast growth factor receptor 2): EXP from CTD PMID:10631169
- LRP4 (LDL receptor related protein 4): EXP from CTD PMID:16207730
- MSX1 (msh homeobox 1): EXP from CTD PMID:14630905
- PAX6 (paired box 6): EXP from CTD PMID:7559133
- PITX2 (paired like homeodomain 2): EXP from CTD PMID:10499585
- RUNX2 (RUNX family transcription factor 2): EXP from CTD PMID:14688224
- SLC39A13 (solute carrier family 39 member 13): EXP from CTD PMID:18985159
- TBX3 (T-box transcription factor 3): EXP from CTD PMID:9207801
- TMCO1 (transmembrane and coiled-coil domains 1): EXP from CTD PMID:20018682

Further genes annotated to more specific terms (179):
AAK1, ACP4, ACTB, ADCY2, ADNP, AMBN, AMELX, AMTN, ANKRD11, ANKRD30B, ANTXR1, ARID1B, ARSL, ASCL5, ATP1A3, ATP6V1B2, AXIN2, BAP1, BMP2, BMP4, BMPR2, BRAF, BRF1, CDH1, CFTR,
CHCHD2, CHD2, CHD7, CHEK2, CHST3, CHSY1, CNNM4, COL11A2, COL17A1, COL1A1, COL1A2, COL2A1, COL4A1, COL7A1, CSNK2A1, CST6, CTBP1, CTNNA1, CTNNB1, CTNND1, CTSK, DENND5B, DHDDS, DKK1, DLX3,
DPAGT1, DSP, DSPP, DST, EBF3, EDA, EDA2R, EDAR, EDARADD, ELMOD3, ENAM, EP300, EVC, EVC2, EXOC2, FAM20A, FAM20C, FAT4, FGF10, FGF3, FGFR3, FLNB, FOXA2, GALNS, GATAD1,
GJA1, GLI3, GPR68, GREM2, GRHL3, GRIN2A, GZF1, HMGN2, HUWE1, HYCC1, IFIH1, IFT172, IKBKG, IL11RA, IRF6, IRX5, ITGB6, KAT6B, KCNQ2, KDF1, KIF4A, KIF5B, KLK4, KMT5B, LAMB3,
LEF1, LEMD2, LOC126862586, LONP1, LRP6, LTBP3, MAP2K1, MECP2, MEIS2, MIA3, MMP13, MMP20, MMP9, MRTFB, MTOR, NAA80, NFKBIA, NHS, NOTCH3, NTRK1, ODAPH, OFD1, PAX9, PCNT, PEX1,
PEX26, PEX6, PHIP, PIK3C2A, PLCG1, PLXNA1, POLR3A, POLR3B, POLR3GL, POP1, PSPH, PTBP1, PTCH1, PTEN, PTH1R, RELT, RIGI, ROGDI, RPS6KA3, RYR1, SACK1H, SALL1, SATB1, SBDS, SCN5A,
SEH1L, SETD5, SHH, SIX3, SLC10A7, SLC24A4, SMOC2, SP6, SSUH2, STXBP1, TBX1, TGFBR2, TP63, TRA2B, TRAF6, TRIP11, TRPC5, TSPEAR, TTF2, TYMP, TYR, UBAP1L, VPS4B, VPS54, WDR72,
WNT10A, WNT10B, WWOX, ZBTB20

Disease: Tooth Abnormalities
Congenital absence of or defects in structures of the teeth.
Identifier: DOID:9009007
Synonyms: Odontome; teeth abnormalities; teeth abnormality; tooth abnormality
Parent terms: is a tooth disease; is a Stomatognathic System Abnormalities
Child terms with annotated genes: tooth agenesis (78); temtamy preaxial brachydactyly syndrome (1); oculodentodigital dysplasia (2); Nance-Horan syndrome (1); lobodontia (1); STAD syndrome (1); auroneurodental syndrome (1); blepharocheilodontic syndrome (2); anterior segment dysgenesis 4 (1); autosomal dominant congenital deafness with onychodystrophy (1); LADD syndrome (3); CODAS syndrome (1); Weyers acrofacial dysostosis (2); Larsen syndrome (3); KBG syndrome (6); dentinogenesis imperfecta (9); dental enamel hypoplasia (55); dentin dysplasia (4); DEVELOPMENTAL DELAY WITH DYSMORPHIC FACIES AND DENTAL ANOMALIES (1); Odontodysplasia (3); Craniosynostosis and Dental Anomalies (1); Taurodontism (5); Dilated Cardiomyopathy with Woolly Hair, Keratoderma, and Tooth Agenesis (1); Diastema (4); Taurodontism, Microdontia, and Dens Invaginatus (1); Fused Teeth (3); Congenital Deafness with Inner Ear Agenesis, Microtia, and Microdontia (1); Oculoskeletodental Syndrome (1); Supernumerary Tooth (8); HYPOTONIA, ATAXIA, DEVELOPMENTAL DELAY, AND TOOTH ENAMEL DEFECT SYNDROME (1)
